microRNA set: cellular defense response (GO:0006968)
Species: Homo sapiens
Database: miEAA, GO Annotations indirect mature

microRNAs (655):
hsa-miR-6791-3p, hsa-miR-222-3p, hsa-miR-3685, hsa-miR-6512-3p, hsa-miR-4633-5p, hsa-miR-4297, hsa-miR-425-5p, hsa-miR-15b-5p, hsa-miR-6718-5p, hsa-miR-6736-5p, hsa-miR-548aq-3p, hsa-miR-199a-5p, hsa-miR-29a-3p, hsa-miR-27b-3p, hsa-miR-645, hsa-miR-4435, hsa-miR-5589-3p, hsa-miR-548av-5p, hsa-miR-3920, hsa-miR-1207-3p, hsa-miR-4781-3p, hsa-miR-3934-5p, hsa-miR-125a-5p, hsa-miR-6869-5p, hsa-miR-1293,
hsa-miR-4267, hsa-miR-6780b-5p, hsa-miR-3160-3p, hsa-miR-4287, hsa-miR-6726-5p, hsa-miR-5001-3p, hsa-miR-200b-3p, hsa-miR-4301, hsa-miR-106b-5p, hsa-miR-148a-3p, hsa-miR-4493, hsa-miR-3183, hsa-miR-3529-3p, hsa-miR-6784-3p, hsa-miR-4635, hsa-miR-548ay-5p, hsa-miR-4452, hsa-miR-92a-1-5p, hsa-miR-6505-5p, hsa-miR-4796-3p, hsa-miR-6832-5p, hsa-miR-4525, hsa-let-7c-3p, hsa-miR-3180, hsa-miR-8485,
hsa-miR-6858-3p, hsa-miR-1307-3p, hsa-miR-138-1-3p, hsa-miR-6885-5p, hsa-miR-371b-3p, hsa-miR-493-5p, hsa-miR-559, hsa-miR-4666b, hsa-miR-891a-3p, hsa-miR-629-3p, hsa-miR-488-5p, hsa-miR-3180-3p, hsa-miR-642b-5p, hsa-miR-320b, hsa-miR-6806-5p, hsa-miR-4272, hsa-miR-4784, hsa-miR-26b-5p, hsa-miR-130a-3p, hsa-miR-5702, hsa-miR-1468-3p, hsa-miR-371a-3p, hsa-miR-20b-5p, hsa-miR-146a-3p, hsa-miR-125a-3p,
hsa-miR-1236-3p, hsa-miR-22-3p, hsa-miR-4472, hsa-miR-3152-3p, hsa-miR-6804-5p, hsa-miR-520a-5p, hsa-miR-4666a-3p, hsa-miR-4430, hsa-miR-183-5p, hsa-miR-6741-5p, hsa-miR-588, hsa-miR-7157-3p, hsa-miR-6881-3p, hsa-miR-548aj-3p, hsa-let-7e-5p, hsa-miR-1913, hsa-miR-4271, hsa-miR-1229-3p, hsa-miR-525-5p, hsa-miR-1303, hsa-miR-151a-5p, hsa-miR-367-3p, hsa-miR-1261, hsa-miR-1275, hsa-miR-3154,
hsa-miR-7106-5p, hsa-miR-33b-3p, hsa-miR-4276, hsa-miR-143-3p, hsa-miR-16-5p, hsa-miR-5582-3p, hsa-miR-1910-5p, hsa-miR-5196-5p, hsa-miR-4429, hsa-miR-526b-3p, hsa-miR-134-5p, hsa-miR-4514, hsa-miR-6088, hsa-miR-3124-3p, hsa-miR-6765-3p, hsa-miR-548ar-3p, hsa-miR-324-5p, hsa-miR-4676-5p, hsa-miR-4309, hsa-miR-6870-5p, hsa-miR-216a-5p, hsa-miR-4707-3p, hsa-miR-1343-5p, hsa-miR-4749-3p, hsa-miR-548b-5p,
hsa-miR-548a-3p, hsa-miR-4775, hsa-miR-4436a, hsa-miR-4768-3p, hsa-miR-4652-3p, hsa-miR-4638-5p, hsa-miR-7849-3p, hsa-miR-6812-3p, hsa-miR-363-5p, hsa-miR-6829-3p, hsa-miR-30c-5p, hsa-miR-548z, hsa-miR-3134, hsa-miR-20a-5p, hsa-miR-4704-5p, hsa-miR-6800-3p, hsa-miR-196a-5p, hsa-miR-17-5p, hsa-miR-877-3p, hsa-miR-765, hsa-miR-6811-3p, hsa-miR-5007-3p, hsa-miR-548j-3p, hsa-miR-218-5p, hsa-miR-7110-3p,
hsa-miR-18a-3p, hsa-miR-6862-3p, hsa-miR-548ae-3p, hsa-miR-6824-3p, hsa-miR-4646-5p, hsa-miR-1306-3p, hsa-miR-548aw, hsa-miR-640, hsa-miR-1252-3p, hsa-miR-335-3p, hsa-miR-3683, hsa-miR-937-5p, hsa-miR-4725-3p, hsa-miR-1288-5p, hsa-miR-875-3p, hsa-miR-4476, hsa-miR-6837-5p, hsa-miR-3156-3p, hsa-miR-6838-5p, hsa-miR-581, hsa-miR-548f-3p, hsa-miR-4697-5p, hsa-miR-5008-3p, hsa-miR-501-5p, hsa-miR-7111-3p,
hsa-miR-374a-5p, hsa-miR-2909, hsa-miR-4723-5p, hsa-miR-7111-5p, hsa-miR-190a-3p, hsa-miR-4708-5p, hsa-miR-548c-5p, hsa-miR-518a-3p, hsa-miR-9-3p, hsa-miR-3613-3p, hsa-miR-3666, hsa-miR-515-3p, hsa-miR-9-5p, hsa-miR-5192, hsa-miR-660-3p, hsa-miR-574-5p, hsa-miR-3182, hsa-miR-6766-5p, hsa-miR-3125, hsa-miR-6866-5p, hsa-miR-939-5p, hsa-miR-874-5p, hsa-miR-548g-3p, hsa-miR-548p, hsa-miR-185-5p,
hsa-miR-548az-5p, hsa-miR-29b-3p, hsa-miR-599, hsa-miR-548aq-5p, hsa-miR-127-5p, hsa-miR-1237-3p, hsa-miR-6074, hsa-miR-4680-5p, hsa-miR-6889-3p, hsa-miR-449b-5p, hsa-miR-545-3p, hsa-miR-20b-3p, hsa-miR-193b-5p, hsa-miR-100-5p, hsa-miR-17-3p, hsa-miR-4488, hsa-miR-483-5p, hsa-miR-644a, hsa-miR-504-3p, hsa-miR-5197-5p, hsa-miR-4794, hsa-miR-3137, hsa-miR-5010-5p, hsa-miR-591, hsa-miR-211-5p,
hsa-miR-6720-5p, hsa-miR-7106-3p, hsa-miR-6128, hsa-miR-548q, hsa-miR-4685-5p, hsa-miR-8055, hsa-miR-1260b, hsa-miR-373-3p, hsa-miR-548g-5p, hsa-miR-548aj-5p, hsa-miR-6768-3p, hsa-miR-517a-3p, hsa-miR-181a-5p, hsa-miR-548bb-3p, hsa-miR-4294, hsa-miR-5196-3p, hsa-miR-548k, hsa-miR-4483, hsa-miR-514a-5p, hsa-miR-5692a, hsa-miR-548ae-5p, hsa-miR-4743-5p, hsa-miR-6499-3p, hsa-miR-6126, hsa-miR-15a-5p,
hsa-miR-6805-3p, hsa-miR-3688-5p, hsa-miR-300, hsa-miR-198, hsa-miR-4789-3p, hsa-miR-548ah-3p, hsa-miR-129-5p, hsa-miR-6131, hsa-miR-590-3p, hsa-miR-6716-5p, hsa-miR-5591-5p, hsa-miR-4723-3p, hsa-miR-140-5p, hsa-miR-4524b-3p, hsa-miR-3155b, hsa-miR-6770-5p, hsa-miR-329-3p, hsa-miR-4799-3p, hsa-miR-7978, hsa-miR-4716-5p, hsa-miR-4468, hsa-miR-128-3p, hsa-miR-365a-3p, hsa-miR-195-5p, hsa-miR-34c-5p,
hsa-miR-3194-5p, hsa-miR-6827-5p, hsa-miR-6791-5p, hsa-miR-1289, hsa-miR-204-5p, hsa-miR-6781-5p, hsa-miR-4490, hsa-miR-365b-3p, hsa-miR-548e-5p, hsa-miR-6802-3p, hsa-miR-21-3p, hsa-miR-4539, hsa-miR-2467-3p, hsa-miR-7109-5p, hsa-miR-615-3p, hsa-miR-186-5p, hsa-miR-744-3p, hsa-miR-203a-3p, hsa-miR-106a-3p, hsa-miR-548i, hsa-miR-3921, hsa-miR-518a-5p, hsa-miR-548az-3p, hsa-miR-6769b-3p, hsa-miR-23b-3p,
hsa-miR-877-5p, hsa-miR-532-5p, hsa-miR-455-3p, hsa-miR-513a-5p, hsa-miR-424-5p, hsa-miR-95-5p, hsa-miR-6888-5p, hsa-miR-4693-3p, hsa-miR-484, hsa-miR-5691, hsa-miR-122-5p, hsa-miR-6514-5p, hsa-miR-449a, hsa-miR-4736, hsa-miR-548ab, hsa-miR-4735-5p, hsa-miR-4765, hsa-miR-1250-3p, hsa-miR-616-5p, hsa-miR-30e-5p, hsa-miR-6873-3p, hsa-miR-146a-5p, hsa-miR-6843-3p, hsa-miR-1299, hsa-miR-3074-3p,
hsa-miR-548y, hsa-miR-155-5p, hsa-miR-3613-5p, hsa-miR-6756-5p, hsa-miR-3065-5p, hsa-miR-204-3p, hsa-miR-146b-5p, hsa-miR-124-5p, hsa-miR-6823-5p, hsa-miR-7112-3p, hsa-miR-548s, hsa-miR-3202, hsa-miR-513b-3p, hsa-miR-548au-3p, hsa-miR-3662, hsa-miR-4300, hsa-miR-1248, hsa-miR-548j-5p, hsa-miR-548d-5p, hsa-miR-7975, hsa-miR-197-3p, hsa-miR-1-3p, hsa-miR-29c-3p, hsa-miR-548ak, hsa-miR-548as-5p,
hsa-miR-106a-5p, hsa-miR-7113-3p, hsa-miR-6845-3p, hsa-miR-6817-3p, hsa-miR-6847-5p, hsa-miR-4774-5p, hsa-let-7b-3p, hsa-miR-29a-5p, hsa-miR-215-3p, hsa-miR-371a-5p, hsa-miR-4770, hsa-miR-214-5p, hsa-miR-4779, hsa-miR-548at-5p, hsa-miR-5692b, hsa-miR-6511b-3p, hsa-miR-4653-5p, hsa-miR-6511a-3p, hsa-miR-152-5p, hsa-miR-548ap-5p, hsa-miR-4460, hsa-miR-6786-5p, hsa-miR-374b-5p, hsa-miR-361-3p, hsa-miR-3941,
hsa-miR-301b-3p, hsa-miR-8073, hsa-miR-548a-5p, hsa-miR-34a-5p, hsa-miR-935, hsa-miR-6856-5p, hsa-miR-6867-5p, hsa-miR-188-3p, hsa-miR-548l, hsa-miR-4469, hsa-miR-548e-3p, hsa-miR-4662a-5p, hsa-miR-328-5p, hsa-miR-548o-5p, hsa-miR-4306, hsa-miR-18a-5p, hsa-miR-150-3p, hsa-miR-5588-5p, hsa-miR-597-3p, hsa-miR-4790-5p, hsa-miR-625-5p, hsa-miR-150-5p, hsa-miR-6859-5p, hsa-miR-4295, hsa-miR-6849-3p,
hsa-miR-548am-5p, hsa-miR-1291, hsa-miR-337-3p, hsa-miR-33a-5p, hsa-miR-5680, hsa-miR-4697-3p, hsa-miR-30b-3p, hsa-miR-3689d, hsa-miR-3916, hsa-miR-1224-3p, hsa-miR-4308, hsa-miR-320c, hsa-miR-500b-5p, hsa-miR-4701-5p, hsa-miR-3179, hsa-miR-3150b-3p, hsa-miR-3187-3p, hsa-miR-3191-5p, hsa-miR-4446-3p, hsa-miR-216b-5p, hsa-miR-6737-3p, hsa-miR-454-3p, hsa-miR-517c-3p, hsa-miR-221-3p, hsa-miR-296-3p,
hsa-miR-3663-5p, hsa-miR-548ac, hsa-miR-4433a-3p, hsa-miR-1262, hsa-miR-548h-5p, hsa-miR-320a-3p, hsa-miR-519d-3p, hsa-miR-30a-3p, hsa-miR-5586-3p, hsa-miR-30b-5p, hsa-miR-6514-3p, hsa-miR-384, hsa-miR-3161, hsa-miR-769-5p, hsa-miR-431-5p, hsa-miR-618, hsa-miR-378a-5p, hsa-miR-4747-5p, hsa-miR-153-5p, hsa-miR-596, hsa-miR-3120-5p, hsa-miR-215-5p, hsa-miR-6848-3p, hsa-miR-676-3p, hsa-miR-510-3p,
hsa-miR-328-3p, hsa-miR-8079, hsa-miR-3936, hsa-miR-4317, hsa-miR-6851-5p, hsa-miR-136-5p, hsa-miR-6825-5p, hsa-miR-4456, hsa-miR-6771-3p, hsa-miR-5193, hsa-miR-3928-5p, hsa-miR-920, hsa-miR-4797-3p, hsa-miR-764, hsa-miR-664a-5p, hsa-miR-151b, hsa-miR-671-5p, hsa-miR-376b-3p, hsa-miR-96-5p, hsa-miR-3622b-5p, hsa-miR-4292, hsa-miR-548w, hsa-miR-4315, hsa-miR-3158-5p, hsa-miR-5581-5p,
hsa-miR-411-5p, hsa-miR-26b-3p, hsa-miR-4694-5p, hsa-miR-25-3p, hsa-miR-548x-3p, hsa-miR-3910, hsa-miR-6749-3p, hsa-miR-203b-5p, hsa-miR-6888-3p, hsa-miR-548bb-5p, hsa-miR-4264, hsa-miR-138-5p, hsa-miR-493-3p, hsa-miR-122b-3p, hsa-miR-5587-5p, hsa-miR-3934-3p, hsa-miR-372-5p, hsa-miR-6764-3p, hsa-miR-519e-5p, hsa-miR-375-3p, hsa-miR-362-3p, hsa-miR-4326, hsa-miR-92a-2-5p, hsa-miR-6818-5p, hsa-miR-548h-3p,
hsa-miR-548ad-5p, hsa-miR-6775-3p, hsa-miR-4644, hsa-miR-664b-3p, hsa-miR-377-3p, hsa-miR-92b-3p, hsa-miR-4665-5p, hsa-miR-519e-3p, hsa-miR-1245a, hsa-miR-362-5p, hsa-miR-1237-5p, hsa-miR-3141, hsa-miR-4720-5p, hsa-miR-7843-3p, hsa-miR-6806-3p, hsa-miR-3919, hsa-miR-6879-3p, hsa-miR-548d-3p, hsa-miR-6758-5p, hsa-miR-885-5p, hsa-miR-592, hsa-miR-5088-5p, hsa-miR-10b-3p, hsa-miR-3158-3p, hsa-miR-4797-5p,
hsa-miR-221-5p, hsa-miR-4743-3p, hsa-miR-1273h-3p, hsa-miR-7515, hsa-miR-30d-5p, hsa-miR-3155a, hsa-miR-548f-5p, hsa-miR-548an, hsa-miR-2681-5p, hsa-miR-4789-5p, hsa-miR-3165, hsa-miR-8082, hsa-miR-4692, hsa-miR-4722-5p, hsa-miR-6864-5p, hsa-miR-548ar-5p, hsa-miR-130b-3p, hsa-miR-3907, hsa-miR-548am-3p, hsa-miR-527, hsa-miR-4447, hsa-miR-605-3p, hsa-miR-6745, hsa-miR-30a-5p, hsa-miR-1260a,
hsa-miR-3135b, hsa-miR-5698, hsa-miR-3162-3p, hsa-miR-5007-5p, hsa-miR-564, hsa-miR-320d, hsa-let-7g-3p, hsa-miR-548au-5p, hsa-miR-497-5p, hsa-miR-5000-3p, hsa-miR-4293, hsa-miR-132-3p, hsa-miR-4685-3p, hsa-miR-301a-5p, hsa-miR-369-3p, hsa-miR-6867-3p, hsa-miR-93-5p, hsa-miR-5011-5p, hsa-miR-324-3p, hsa-miR-3665, hsa-miR-548n, hsa-miR-5579-3p, hsa-miR-4778-5p, hsa-miR-371b-5p, hsa-miR-3678-3p,
hsa-miR-575, hsa-miR-6868-3p, hsa-miR-6801-5p, hsa-miR-4534, hsa-miR-3681-3p, hsa-miR-6876-5p, hsa-miR-7113-5p, hsa-miR-6780a-3p, hsa-miR-3614-3p, hsa-miR-34c-3p, hsa-miR-5190, hsa-miR-301b-5p, hsa-miR-579-3p, hsa-miR-381-3p, hsa-miR-27a-3p, hsa-miR-4299, hsa-miR-628-5p, hsa-miR-4701-3p, hsa-miR-1296-5p, hsa-miR-5692c, hsa-miR-3918, hsa-miR-3149, hsa-let-7a-2-3p, hsa-miR-301a-3p, hsa-miR-7-5p,
hsa-miR-192-5p, hsa-miR-603, hsa-miR-373-5p, hsa-miR-4727-3p, hsa-let-7f-1-3p, hsa-miR-6773-3p, hsa-miR-5696, hsa-miR-6893-5p, hsa-miR-3652, hsa-miR-548ah-5p, hsa-miR-8054, hsa-miR-940, hsa-let-7b-5p, hsa-miR-616-3p, hsa-miR-3198, hsa-miR-1252-5p, hsa-miR-183-3p, hsa-miR-124-3p, hsa-miR-4533, hsa-miR-5009-3p, hsa-miR-3609, hsa-miR-7976, hsa-miR-98-3p, hsa-miR-5571-3p, hsa-miR-515-5p,
hsa-miR-4484, hsa-miR-3196, hsa-miR-548t-5p, hsa-miR-500b-3p, hsa-miR-148b-3p, hsa-miR-223-3p, hsa-miR-382-5p, hsa-miR-152-3p, hsa-miR-6083, hsa-miR-103a-3p, hsa-miR-335-5p, hsa-miR-548x-5p, hsa-miR-6808-5p, hsa-miR-3974, hsa-miR-6821-3p, hsa-miR-6816-5p, hsa-miR-6750-3p, hsa-miR-3194-3p, hsa-miR-7159-5p, hsa-miR-1279, hsa-miR-2114-5p, hsa-miR-4711-5p, hsa-miR-6861-3p, hsa-miR-6077, hsa-miR-4521,
hsa-miR-6883-3p, hsa-miR-4751, hsa-miR-216a-3p, hsa-miR-6832-3p, hsa-let-7a-3p
